Odontogenesis
Homo sapiens, Enrichr library DisGeNET

Set type: genes associated with a disease
Resource: https://www.disgenet.org

Genes (17):
CACNB2, TEX14, RAD51B, RNF43, C14orf93, DLEU7-AS1, HSF5, EDAR, OPN1SW, MSRB3, ADK, DLEU7, SKA2, IGF2BP1, EDA, BMP4, HMGA2
